chromosome condensation (GO:0030261)
Drosophila melanogaster, FlyEnrichr library GO Biological Process GeneRIF

Set type: genes linked to the term through PubMed papers that mention both

Genes (15):
- ball (ballchen)
- Cap-D3 (Chromosome associated protein D3)
- Cap-H2 (Chromosome associated protein H2)
- CycA (Cyclin A)
- grp (grapes)
- Hmr (Hybrid male rescue)
- Lhr (Lethal hybrid rescue)
- Mi-2 (Mi-2)
- Mst77F (Male-specific transcript 77F)
- ProtB (Protamine B)
- Psf2 (Partner of Sld Five 2)
- Rbf (Retinoblastoma-family protein)
- slmb (supernumerary limbs)
- Trf2 (TATA box binding protein-related factor 2)
- Wee1 (Wee1 kinase)
